taz
Homo sapiens, Harmonizome dataset GeneRIF Biological Term Annotations

tafazzin. This gene encodes a protein that is expressed at high levels in cardiac and skeletal muscle. Mutations in this gene have been associated with a number of clinical disorders including Barth syndrome, dilated cardiomyopathy (DCM), hypertrophic DCM, endocardial fibroelastosis, and left ventricular noncompaction (LVNC). Multiple transcript variants encoding different isoforms have been described. A long form and a short form of each of these isoforms is produced; the short form lacks a hydrophobic leader sequence and may exist as a cytoplasmic protein rather than being membrane-bound. Other alternatively spliced transcripts have been described but the full-length nature of all these transcripts is not known. [provided by RefSeq, Jul 2008] (NCBI Entrez Gene Database, 6901)

Set type: biological term
Association: gene-biological term associations from literature-supported statements describing functions of genes
Measurement: association by literature curation

Genes (43):
CTNNB1 CDH1 RELA APBA3 WWP1 WWTR1 TJP1 YY1AP1 APBA1 TAFAZZIN MIR125A AMOT WBP2 MIR135B EP300 NEK8 AMOTL2 LATS2 AMOTL1 APLP1 RUNX2 TP53BP2 YAP1 SMAD2 KLF5
WNT3A SMAD4 SMAD3 DVL1 MIR17 CREBBP PPP1CA ITGA6 OR10G2 LZTS1 TEAD4 WWOX TJP2 AXL BTRC TNF EGFR MIR106A
